XBP1 (X-box binding protein 1)
Homo sapiens, RegNetwork

Targets (496):
AAMP, AANAT, AATF, ABCF3, ABRACL, ABTB2, ADK, ADORA2B, ADRA1B, AGAP3, AHCYL2, AKAP1, AKAP3, AKT1, ALG9, AMPD2, ANAPC2, ANKHD1, ANKHD1-EIF4EBP3, ANKRD28, AP1S2, AP4B1, APLN, APLNR, AQP5,
ARF4, ARHGEF25, ARHGEF7, ARMCX1, ARMCX3, ARPC5, ASXL2, ATF6B, ATP6V1B2, ATRNL1, ATXN7L1, B3GALT4, B3GNT9, BABAM2, BACH1, BHLHA15, BIVM, BMF, BRD2, BSDC1, BTBD18, C12orf56, C17orf107, CALU, CAMK2B,
CAMK2D, CAMK2N1, CASK, CASP9, CAV1, CBLB, CBLN3, CCDC149, CCDC8, CCL2, CCL24, CCNYL1, CD164, CD200R1, CD2BP2, CD63, CDHR2, CDKL3, CECR2, CEL, CHAT, CHST7, CIBAR1-DT, CITED1, CLASP2,
CLCN6, CLCNKB, COPG1, CORO2B, CPLX2, CRH, CXCL8, CYB561D2, DDAH1, DDAH2, DDIT3, DDN, DDX41, DENND2D, DENND3, DENND6A, DHDDS, DHX30, DHX35, DIXDC1, DLG3, DLST, DMRTA2, DNAAF4-CCPG1, DNAJB2,
DNAJB5, DNAJC6, DNMT3A, DNTTIP1, DOHH, DRAP1, DRC3, DUSP7, DYNLT4, DYRK1B, EDEM2, EEF1B2, EIF3B, ELAVL2, ELF1, ENOPH1, ENTPD4, EPB41, EPC1, EPS8L1, ERN1, ERP29, ESR1, FADS1, FAM131A,
FBLL1, FGF9, FLI1, FLJ44635, FOXD3, FOXJ3, FOXP1, FTL, FTMT, FUT2BP, GABARAP, GAD1, GCC1, GLG1, GLS2, GOLGB1, GOSR2, GPC4, GPRC5C, GPT, H2BC18, H2BC26, HDAC3, HDLBP, HEBP1,
HELT, HEPACAM, HID1, HIVEP2, HNRNPA0, HNRNPF, HNRNPH2, HOMER3, HOXA10, HOXA10-HOXA9, HOXA11, HOXA3, HOXB3, HOXB4, HOXD9, HPS3, HSD17B8, HSPA1A, HSPA5, ICAM5, IDH3G, IFNL3, IFT122, IGF2BP3, IL6,
INA, IP6K1, IRF2BP1, IRS4, IRX4, ISL2, ITCH, ITGA3, JMJD8, KAT5, KCNQ1DN, KCTD1, KCTD15, KDELR1, KDM5B, KIAA1191, KIAA1671, KIF12, KLHDC10, LARGE2, LBX1-AS1, LCAT, LEMD3, LGALS4, LIN28A,
LINC00926, LINC01551, LMTK3, LOC100128573, LOC100289511, LOC283335, LPAR4, LRAT, LRRC59, LSAMP, MAP4K5, MAP6D1, MARCHF3, MATCAP1, MCM2, MCM6, MDFI, MDGA2, MGA, MGAT2, MIA2, MID1, MIR124-1, MIR124-1HG, MIR1248,
MIR127, MIR136, MIR183, MIR1908, MIR219A1, MIR3188, MIR3917, MIR4281, MIR432, MIR433, MIR4498, MIR450A1, MIR450A2, MIR450B, MIR4647, MIR4666A, MIR4758, MIR4801, MIR497HG, MIR542, MIR548AO, MIR611, MIR636, MIR770, MIR937,
MIR96, MOCS3, MOG, MOGS, MON2, MORF4L2-AS1, MRNIP, MRPL28, MRPL53, MTHFR, MXI1, MYO9B, NANS, NCOA6, NDUFA2, NEFM, NFKBIL1, NIT1, NKX6-2, NOC2L, NOS2, NPPB, NPR3, NR2F2, NR4A3,
NRON, NSD1, NTRK3, NUDT22, NUP42, NXPH4, NYX, OBSL1, OR2A14, OR2A2, OSM, P4HA2, PCDHA3, PCDHB1, PCDHGA3, PCSK1N, PDCD10, PDZD8, PECR, PER2, PFN3, PHF20, PHF23, PHLDA1, PIP4K2B,
PJVK, PLA2G12A, PLXNA1, POLR2C, POU3F1, POU3F4, POU5F1P3, PPIL6, PPP1R10, PPP1R3B, PPP2R2A, PRAF2, PRDM8, PRNP, PRR16, PSMB10, PSPN, PTCHD1, PTCHD4, PTGER4, PTH1R, PTOV1-AS1, PYGB, QTMAN, RAB40B,
RANBP2, RARG, RASAL3, RASD1, RAVER1, RBM14, RBM14-RBM4, RBM26-AS1, RBM7, REPIN1, RER1, RFTN2, RHEBL1, RIMOC1, RIMS1, RING1, RINL, RMND1, RNF151, RNF227, RNF43, RPL34-DT, RPRD2, RPS3, RPS6KB2,
RSPRY1, RTRAF, RUNX1T1, S100A11, SCO2, SCX, SCYL1, SEC24C, SEC61B, SELENOO, SEMA3B, SEZ6L2, SFXN3, SH3PXD2A, SIDT1, SKIDA1, SLC12A5, SLC15A3, SLC18A3, SLC22A17, SLC22A5, SLC25A22, SLC25A36, SLC25A44, SLC26A10P,
SLC33A2, SLC35B2, SLC38A7, SLC38A9, SLC4A3, SLC8A3, SMARCD1, SNCB, SND1, SNHG28, SNHG9, SNORA4, SNORA41, SNORA63, SNORA78, SNORA81, SNORD123, SNORD15A, SNORD15B, SNORD51, SNORD83B, SNX2, SOD2, SPIB, SPMIP6,
SPRTN, SRP54, SRPRA, SRPX, SRSF1, SRSF2, SSTR5, ST3GAL4, ST7-OT4, STC2, STMN1, STX5, STYX, SULF1, SYBU, SYNPO, SYT3, TBC1D5, TCIRG1, TDRD10, TFAP2A-AS1, TFF2, TFR2, TGIF1, THAP12,
TLX2, TM2D3, TM9SF2, TM9SF3, TMED9, TMEM132E-DT, TMEM183A, TMEM183BP, TMEM258, TMEM265, TMEM39A, TMPO, TMUB1, TNKS, TNXA, TNXB, TPD52, TRIM25, TRMO, TRNP1, TRPC1, TRPS1, TRUB2, TSKU, TSPAN4,
TTC34, TTC7A, TXNDC11, UAP1, UBA1, UBA7, UBE2Q2, UBL5, UCHL5, UFSP2, ULK2, UNCX, UQCC3, UROC1, USP2, VEGFA, VKORC1L1, VMA22, VPS26A, WDR24, WDR31, WDR55, WFIKKN2, WFS1, WNK4,
WNT11, WWP2, XPO4, YIPF2, YRDC, YTHDF1, ZAP70, ZBTB16, ZBTB41, ZC3HAV1L, ZDHHC12, ZFX, ZGRF1, ZHX2, ZIC4, ZNF185, ZNF281, ZNF688, ZNF691, ZNF747, ZNF785
